Disease: congenital nonspherocytic hemolytic anemia 4
Species: Drosophila melanogaster
Database: Alliance of Genome Resources disease annotations
Description: A congenital nonspherocytic hemolytic anemia that has material basis in homozygous or compound heterozygous mutation in the PHI gene (GPI) on chromosome 19q13.
Identifier: DOID:0051005
Synonyms: CNSHA4; DISORDER OF GLYCOLYSIS; GPI-RELATED CONDITION; HEMOLYTIC ANEMIA DUE TO GLUCOPHOSPHATE ISOMERASE DEFICIENCY; Nonspherocytic Hemolytic Anemia due to Glucose Phosphate Isomerase Deficiency
Parent terms: is a autosomal recessive disease; is a congenital nonspherocytic hemolytic anemia; is a inherited metabolic disorder
Evidence codes: IEA electronic annotation

Associated genes (1):
- Pgi (Phosphoglucose isomerase): implicated via orthology, IEA based on GPI (Hsa)
